periventricular nodular heterotopia 8
Saccharomyces cerevisiae S288C, Alliance of Genome Resources disease annotations

A periventricular nodular heterotopia characterized by abnormal neuronal migration during brain development, resulting in delayed psychomotor development that has material basis in heterozygous mutation in the ARF1 gene on chromosome 1q42.

Identifier: DOID:0061245
Synonyms: ARF1-RELATED +A174:D174CONDITION; ARF1-RELATED DISORDER; PVNH8
Parent terms: is a periventricular nodular heterotopia; is a autosomal recessive disease
Evidence codes: IEA electronic annotation

Associated genes (2):
- ARF2 (Arf family GTPase ARF2): implicated via orthology, IEA based on ARF1 (Hsa)
- ARF1 (Arf family GTPase ARF1): implicated via orthology, IEA based on ARF1 (Hsa)
